Gene set: response to lipopolysaccharide (GO:0032496)
Species: Danio rerio
Database: FishEnrichr library GO Biological Process 2018
Set type: genes annotated to a Gene Ontology biological process

Genes (50):
jund, junbb, tet3, ighm, nr1h4, june, si:dkey-15j16, cxcl8b, si:dkey-23c22, gpr84, nr1h5, si:ch211-24o10, junba, cxcl11.7, ighd, il17d, il17c, cxcr4b, otud5a, LOC567656, si:ch211-261n11, cxcl8a, LOC101883994, hhla2a, tet1,
zgc:153631, si:ch211-241b2, LOC103909728, cxcl19, nos2a, LOC100334604, zgc:153759, jun, nos2b, nr1h3, il10, cxcl18b, cxcl20, hhla2b, lta, si:dkey-22i16, nos1, tnfa, il1b, ighz, ldlra, il12a, shpk, il13, il17a/f3
